Relations of Homo sapiens DHRS3 in MSigDB transcription factor motif sets, through Pathway Commons

DHRS3 has its expression controlled by BACH2; FOXF2; FOXO1; FOXO4; HNF4A; JUN; MECOM; MEIS1; MIF; NF1; NFE2; NR1H4; PAX2; PITX2; PTF1A; REPIN1; SMAD4; SOX5; SREBF1; SRY; STAT5A; STAT6; TCF12; TCF3; TFAP4.
DHRS3 has its expression controlled by TFCP2; ZEB1; ZIC2; ZIC3.